positive regulation of fat cell differentiation
Canis lupus familiaris, Gene Ontology annotations

Any process that activates or increases the frequency, rate or extent of adipocyte differentiation.

Identifier: GO:0045600
Synonyms: positive regulation of adipocyte cell differentiation; positive regulation of adipocyte differentiation; up regulation of fat cell differentiation; up-regulation of fat cell differentiation; upregulation of fat cell differentiation
Parent terms: is a positive regulation of cell differentiation; is a regulation of fat cell differentiation
Regulates: positively regulates fat cell differentiation
Child terms with annotated genes: positive regulation of brown fat cell differentiation (8)
Aspect: biological process
Evidence codes: IBA biological aspect of ancestor; IEA electronic annotation

Genes annotated directly (3):
- ADIRF (adipogenesis regulatory factor): involved in, IEA; IBA
- SYAP1 (synapse associated protein 1): involved in, IBA; IEA
- WDFY2 (WD repeat and FYVE domain containing 2): involved in, IBA; IEA

Genes annotated directly: involved in, IEA (15):
NOCT, CDS1, CEBPB, MEDAG, ZBTB16, AAMDC, CMKLR1, ZFP36L1, RARRES2, SULT1E1, LRP5, ZFP36, ASXL2, SH3PXD2B, GDF3

Further genes annotated to more specific terms (8):
FNDC5, NAPEPLD, BMP7, FFAR4, RREB1, CBX4, METRNL, ZBTB7B
